Gene set: GOBP_XENOBIOTIC_CATABOLIC_PROCESS
Species: Homo sapiens
Database: MSigDB 2026.2.Hs, GO biological process
Description: xenobiotic catabolic process
Exact source: GO:0042178

Members (32):
- CYP2D7 (cytochrome P450 family 2 subfamily D member 7 (gene/pseudogene))
- CYP1A1 (cytochrome P450 family 1 subfamily A member 1)
- CYP1A2 (cytochrome P450 family 1 subfamily A member 2)
- CYP1B1 (cytochrome P450 family 1 subfamily B member 1)
- GSTM3 (glutathione S-transferase mu 3)
- GSTM1 (glutathione S-transferase mu 1)
- CRYZ (crystallin zeta)
- UGT1A4 (UDP glucuronosyltransferase family 1 member A4)
- CYP3A4 (cytochrome P450 family 3 subfamily A member 4)
- NR1I2 (nuclear receptor subfamily 1 group I member 2)
- CYP3A5 (cytochrome P450 family 3 subfamily A member 5)
- ACSL1 (acyl-CoA synthetase long chain family member 1)
- GSTO1 (glutathione S-transferase omega 1)
- CYP2A6 (cytochrome P450 family 2 subfamily A member 6)
- CYP2C9 (cytochrome P450 family 2 subfamily C member 9)
- ACAA1 (acetyl-CoA acyltransferase 1)
- CYP2C18 (cytochrome P450 family 2 subfamily C member 18)
- PRKCE (protein kinase C epsilon)
- NOS1 (nitric oxide synthase 1)
- DPYD (dihydropyrimidine dehydrogenase)
- TPMT (thiopurine S-methyltransferase)
- GSTM2 (glutathione S-transferase mu 2)
- UGT2B10 (UDP glucuronosyltransferase family 2 member B10)
- NUDT15 (nudix hydrolase 15)
- CYP2D6 (cytochrome P450 family 2 subfamily D member 6 (gene/pseudogene))
- GSTM4 (glutathione S-transferase mu 4)
- CYP2C19 (cytochrome P450 family 2 subfamily C member 19)
- CYP2B6 (cytochrome P450 family 2 subfamily B member 6)
- UGT1A10 (UDP glucuronosyltransferase family 1 member A10)
- UGT1A7 (UDP glucuronosyltransferase family 1 member A7)
- UPP2 (uridine phosphorylase 2)
- CYP2C8 (cytochrome P450 family 2 subfamily C member 8)
